# HIF1A (hypoxia inducible factor 1 subunit alpha)

Organism: Homo sapiens
Source: ChEA3 tissue library, fibroblast
Content: genes co-expressed with the factor in samples of this tissue

Co-expressed genes (300):
VGLL3, RAB23, ATP11B, ITGAV, RAPH1, LOX, FNDC3B, GBE1, AHR, SETD7, JAK1, NEK7, ALDH1L2, SEC23A, ARHGAP21, NCOA3, SAMTOR, EFR3A, LAMA4, GNG12, EGLN1, AKAP11, PICALM, DSE, MYO1B,
LMAN1, FBN1, FN1, SEPTIN2, FERMT2, FSTL1, DNAJC13, GREM1, OSMR, LAMC1, PLOD2, LIMA1, CALD1, IQGAP1, DLC1, MEDAG, TEAD1, ZMYND11, ARCN1, RABGAP1, SNX25, PAPPA, RASSF8, PTPRM, PJA2,
PDE4DIP, ROCK2, EPB41L3, ADAMTS2, THBS2, ARHGAP29, STT3B, VEGFA, IL1R1, PCGF5, STAT1, TGFBR2, VCAN, CCDC80, GOPC, NCKAP1, P4HA1, GLS, XPOT, GFPT1, ESYT2, ANO6, CAMSAP2, ADAM12, PRKAA1,
DOCK7, ITGB1, SEPTIN11, MBNL1, PRKAR1A, ARL4C, SLFN5, MYO1E, CLIC4, SPIRE1, BMPER, DAB2, ANKIB1, MAP4K5, OSBPL8, TGFBR1, BMP2K, TNS1, FRMD6, ARHGAP35, RBL2, ATP13A3, FAM3C, YAP1, MXRA7,
AFF4, CUL4B, TMEM181, USP25, SGMS2, RANBP9, TRAM2, SPOCK1, TAB2, ACTR2, RRAS2, BTBD1, TMEM47, DPY19L1, ZFYVE9, EHBP1, TBCEL, AKT3, MAN1A1, CPD, NBR1, ZBTB38, CREG1, BMPR2, TRIP12,
SASH1, HTRA1, PSD3, GREM2, STAG1, PDS5A, KIF5B, CEP170, NAV1, SHOC2, LPGAT1, SEC24A, SYNC, SH3D19, FOXO3, ADCY7, TBC1D9, NREP, TPM4, SEL1L, FARP2, NRP1, TPM1, NRIP1, GSK3B,
SETX, MYOF, COL5A2, PAFAH1B1, UBR3, SYNPO2, SPAG9, THBS1, SCARB2, EPS8, SEC24D, MAP3K2, PDGFRA, PEAK1, DCAF6, ARHGAP5, COPB1, KLF12, PPFIBP1, GABRE, IL6ST, ATL3, DSP, TENM2, MPDZ,
DENND5A, NR3C1, COL1A2, FOSL2, COL3A1, CFAP97, RAD23B, CAB39, KCNK2, HEPH, COL8A1, TMF1, KCTD20, RCN1, GNB4, FAM120A, TM9SF3, HIVEP2, MARF1, TASOR2, STAM2, GOLGB1, RPS6KA2, CLMP, CMPK1,
FYN, ITGA4, FAM91A1, EFCAB14, DDR2, ZDHHC20, HEG1, RNF11, NOTCH2, PDE8A, KCTD9, ARFGEF2, SLC39A6, SERINC1, BPNT2, LATS1, CCSER2, UBE3C, PBRM1, PRRX1, CYTH3, MME, COPA, DOCK1, LPCAT2,
PAM, FAM20B, ITGA11, PIK3CA, FAM13B, ZC3H11A, WASHC4, COL5A1, GOLM2, BLTP3B, PAK2, STXBP5, TAOK1, BIVM-ERCC5, ERBIN, RALGAPB, HIPK3, SLK, TMX3, UBE2H, AP4E1, CHSY1, SIAH2, TPR, INHBA,
MON2, LMO7, ALPK2, CNST, FBXL3, MED13, MPZL1, ATRN, SCYL2, AHCTF1, ITCH, WNK1, LGR4, IL13RA1, COLEC12, SERTAD2, ACAP2, EN1, UBL3, PRKD3, ZNF654, DLG1, MTPN, FGF2, USO1,
PALM2AKAP2, MBD2, RNF6, SGCD, RAB3GAP1, CDH11, HYCC1, RB1, FBLN2, CH17-472G23.4, COL12A1, POSTN, ELL2, JCAD, SWAP70, GARS1, ITGA5, AGPS, TMOD3, TMEM131, MIA3, STEAP2, KDM1B, SNX19, SPECC1L
